# CREM

Organism: Homo sapiens
Source: Harmonizome dataset JASPAR Predicted Human Transcription Factor Targets 2025
Set type: transcription factor
Association: target gene-transcription factor associations predicted using known transcription factor binding site motifs
Measurement: association by computational motif search

cAMP responsive element modulator. This gene encodes a bZIP transcription factor that binds to the cAMP responsive element found in many viral and cellular promoters. It is an important component of cAMP-mediated signal transduction during the spermatogenetic cycle, as well as other complex processes. Alternative promoter and translation initiation site usage allows this gene to exert spatial and temporal specificity to cAMP responsiveness. Multiple alternatively spliced transcript variants encoding several different isoforms have been found for this gene, with some of them functioning as activators and some as repressors of transcription. [provided by RefSeq, Jul 2008] (NCBI Entrez Gene Database, 1390)

Genes (1474):
H4C15, MMAB, TFDP3, MVK, RFX1, H3C7, H2AC11, PPP1R15A, BPY2B, BPY2, ANKRD37, WASHC2A, WASHC2C, RNF138, MX1, GYG2, GAPDHS, EMC10, OPN1MW3, POLG2, RNF7, RBM23, ADCK5, LRRC8C-DT, IL3RA,
SMIM31, SLC35B3, BAX, MRPL13, ADRA1B, RBM3, TRMT10A, BPY2C, SPACA4, NDRG4, COLEC10, CADPS, SEPTIN7, PDE4C, SULT4A1, HECA, ZBED1, DHRSX, GPR3, ZNF367, ATP9B, WDR37, YTHDC2, PKN1, MAP4K2,
FANCD2, DUSP12, SIRT2, FAM187B, SLC25A37, NFKBIB, JOSD1, PRSS23, RAB40C, SLC35F5, ISCA1, GPR85, CENPS-CORT, PSME3, THAP8, WDR62, TBCCD1, PHF14, RNASE12, ZNF679, TPSB2, PSKH1, FAM90A22, WBP2NL, HSFX1,
DACT2, GABARAPL1, ZNF512, ANKRD44, ALPP, OR56A5, TCIM, SPAM1, OSGEP, TCF7L2, CEACAM16, NPIPA8, SCIMP, LDHD, TRIM40, CCL17, FAM90A23, FAM90A7, FAM90A12, FAM90A11, FAM90A24, GOLGA6L10, CABP5, PPIAL4E, NLRP8,
MTTP, SND1, N4BP1, KRTAP12-4, RCAN1, POLR3C, CCDC175, DCAF4L2, UGT2B15, EID3, PICALM, TMC1, SNRPD2, CCN5, GOLGA6L4, RGPD1, TLK1, ZNF814, PRKCSH, TMPRSS4, GPR148, COQ9, CIAPIN1, UBC, GPAT2,
TBX10, H3C13, GARIN5A, PDE7A, SPAG4, PINX1, CSNK1G2, POT1, ACTL7B, HAUS5, CDC5L, RRP1B, AHCYL1, SERPINA2, PEF1, CMIP, DDX18, LTN1, MTHFSD, COLGALT1, PURB, MAGEA3, ZNF511, ENTHD1, DEPDC1,
OTUB2, ETF1, CHEK2, ESYT2, TTBK1, DPEP2NB, MAP9, IDI1, IL9R, ASS1, FZR1, OTUD7A, H2AB2, TGIF2LX, NRBF2, MROH5, OR10K1, MKRN2OS, EBF4, CDH15, CCNT1, CCN4, TSSK1B, GOLGA6L6, GOLGA6L1,
GOLGA6L24, GOLGA6L26, TBC1D17, SPATA24, SPACA7, GLT6D1, LLGL2, GPRIN1, YTHDF3, GTF3C1, INTS7, DTL, EGR3, REM1, MPZL3, IL21R, MAGEA2B, MAGEA2, USP48, SYCE3, OR14A2, MAGEB6, MAGEA12, CSAG1, PDHX,
PARP2, TSLP, RO60, ZBTB37, TMEM233, CFH, R3HDM2, AAAS, CHMP4B, KRTAP10-10, DLX2, LRRC18, ARL17B, IRF2-DT, CLSTN1, MAGIX, ZBTB4, PRPF38B, SOCS4, IQCF5, NR4A3, CSTB, ICA1, APEX1, DUS1L,
NDUFB7, NINJ2, CEP95, DHX40, UTY, SMIM29, SREBF2, TEX35, KIAA0319L, PHF3, ATP1B3, ZNF24, MICAL2, ZNF146, FAM110C, PER1, VAMP3, DNAJB5, MAPRE1, TXN2, BTG2, SDHC, SLC6A18, ZPLD1, MUC3B,
TMEM39A, HAT1, SIGLEC7, OR4N2, VWA3A, IRGC, P2RY8, PPP2R3B, RBAK-RBAKDN, SLC22A7, TAS2R38, OR7D2, TMEM92, ADIG, CYP2D7, ELOA2, SUPT3H, FAXC, FKBP2, TSKS, TEX28, TKTL1, SNAP47, OR6B2, BCL2L13,
PHF20L1, GOLGA6L9, GUK1, WDR64, C2CD5, ABCB4, APLP2, FAM170A, FAM81B, MRPL55, FAM90A17, FAM90A16, FAM90A9, FAM90A8, FAM90A18, MRPL33, ARL4D, TYW1, NLRP4, BPIFB6, SLC16A1, TMSB15C, NMBR, VTA1, FGF13,
SPDYE8, TBX22, PRKN, FCMR, SNAPC5, MON1B, NAPSA, SFT2D3, NEDD9, SLC29A4, CAPZA3, PLCZ1, RABEP2, CLEC2L, IREB2, CCNI2, MCM7, TPRA1, NDUFS5, CYGB, PKMYT1, TTC24, HPCAL1, ZNF250, IKZF4,
SCN3B, PUDP, GNA15, SLC38A1, ADH7, SGK3, UFC1, ZNF418, SEC24C, SSR4, MT1A, STAM, AGAP6, ATF7IP2, PTOV1, SLC61A1, TMEM247, TINAGL1, UBE2Q1, FMO5, SPANXA2, PAFAH2, CEP152, SLC35G3, COX8A,
NPAP1, SPAG11A, LHFPL2, RNF115, CEACAM21, ZNF765, APOA4, ETNK1, TGM3, VPS11, SERINC3, ASMT, PLEKHM1, GIMAP1, GIMAP1-GIMAP5, ZNF630, ABCC1, FAM90A15, FAM90A20, FAM90A5, FAM90A13, FAM90A14, FAM90A3, PQBP1, OR10H3,
SIGLEC9, RSPO1, SLC22A10, USP17L2, WWP2, LRRC37A3, WFDC11, PAGE4, DVL2, MAVS, P2RY6, CDRT15, ATP2A2, SEMA4B, PRELID1, RAB24, ZNF81, PRPF3, LNPK, RPL3L, GPATCH2L, PMEL, TOX4, ISY1-RAB43, XPOT,
HOOK2, JMJD8, TBP, PNPO, ITM2C, SUPV3L1, SLC25A15, OR2I1, OR2D2, IL36B, NAT8, VKORC1, PCSK9, DHDDS, APOL6, KRTAP5-11, APBB3, SLC35A4, SFTPB, MYO15B, CSF2RA, CLCF1, MUC1, LGALS9C, MPZ,
HDAC7, KLKB1, PTCHD4, RAB2B, OLIG3, HEXA, ARG2, NSMF, ILRUN, MAGOHB, FAHD2B, RAB11FIP3, ISG15, RNF44, DUSP8, SULT1C4, YTHDC1, PPP1R2C, SIRT4, RAD23A, CLSTN2, CEP15, VPS37B, DDX10, TEX44,
PNMA6A, NUP98, PGAP2, TRAP1, INPP5A, IPO5, PDE4A, UBE2S, CCL8, GNL1, RIPK1, ZNF473, PCNX4, ZNF683, GOLGA6A, MAGEA1, DLX6, ZNF501, NEDD1, SKOR2, AKR1D1, DDX51, NOC4L, LAP3, ELOVL5,
DNPEP, PDZD7, WFDC3, DNTTIP1, OXSR1, MAGEA9, CHGA, OGDH, GALNT11, MYL3, STEEP1, PIDD1, HADH, TGIF2LY, UBQLN3, ELOF1, CENPW, CTDNEP1, FSCN1, ZNF439, GOLGA6C, LENG8, PWWP2B, MOV10L1, CDIP1,
FOSB, RELA, ZZEF1, RNASEK, HIRIP3, GOLGA6L2, ACD, ATP7A, PGK1, HIC1, LRCH4, SOFU1, CHIT1, ADNP2, DIAPH3, NDUFA10, MROH7, ZBTB21, CORO2B, ZNF808, RALGAPA1, GTF2IRD2B, GMNN, ZNF543, KATNIP,
USP9X, CCRL2, CMTR1, PARVG, MTCL1, DUSP3, UFSP2, CFAP96, PPIAL4G, PPIAL4H, NINJ1, MTMR9, CROCC, BAZ2A, AASDH, PLK4, CCT8L2, ETV2, PLEK2, GOLPH3, PHYKPL, PNPLA2, CEP295NL, HINT3, STX12,
PATJ, ISG20L2, PTRH2, ANKRD9, DYNLT2B, CCM2, C3AR1, RSPH1, H2BC5, MTCL3, CHMP5, ZXDC, CSAG3, LRRN4CL, PCNP, NUTM2F, NOL4, RPL27, MRPL49, FAU, UBAP2, CDC42, MPIG6B, POLR2A, ACVRL1,
SYNGR2, GPSM1, CDK5RAP2, CCDC148, PKP4, HACL2, LAMB4, CBY2, MAPK8IP1, OR4E1, COPS5, FHL5, SPATA31H1, XKR3, GLTP, TBC1D25, GOLGA6L7, PIGG, ZNF721, PSG4, ABCE1, USP8, EPPK1, PTS, GSTCD,
REM2, SH3PXD2A, DNAH1, NCAPH2, OGDHL, NAAA, BEX5, TBC1D26, SH2D3A, LCLAT1, TELO2, SLC9B1, KIRREL2, SLC37A1, MOCOS, KISS1, MORN3, LRRC74A, ANGEL1, SRFBP1, HSD3B7, CDC42EP1, SCP2D1, COL6A2, FAM236C,
LHFPL5, MAP3K10, DMTF1, FREY1, NLRP13, TMEM42, GABARAP, DDX19A, TMEM144, IKBKB, IL32, CHAF1A, DYNLT3, TMEM81, VAPB, BRDT, KLF9, RAB5IF, NDUFA7, ZAR1L, STMN4, EMD, LTV1, MRPL51, CRB3,
RALGAPB, ESS2, GTF2H1, CIMIP7, MOSPD3, GARRE1, COX7B2, DPP6, ROPN1B, CNN1, ALLC, CDC34, PRR14, CST9L, RPS13, TTC16, NLRC3, ORAI1, ZIM2, PEG3, SEPTIN2, NRXN1, TMED5, NRN1, IPCEF1,
RHAG, MAGEA6, BTBD9, ATAD3B, MED30, CHRNB3, CWF19L1, BRK1, LYPD6B, ZNF766, SMCO2, ONECUT3, NLRP2B, ABCG5, SNAP29, TACR3, FOXO4, TANC2, NPAT, KIF17, OR2B2, MCL1, CRK, NPRL3, ZNF138,
ACSF3, CRAMP1, SULT1A3, MAG, COMMD10, SPRR3, CT45A8, JUN, CHEK1, SPATA19, RBM12, CPNE1, RAB1A, TMEM53, NDST3, CDK2AP2, ZDHHC9, HIPK1, TEX54, DESI2, PMVK, GIT2, MTCH1, ZNG1B, CEP164,
CDKN2AIP, CHMP2A, CXCL17, IGFL1, ATP6V0B, ZNF429, MFAP4, MAGEB3, CHST12, CLEC2D, SLC51B, SPMAP1, FBLN1, TNFAIP6, SAMD8, TEDDM1, PPIAL4D, RIPOR3, NTMT2, MAGEB5, CCDC182, MEX3C, BIRC2, PABPC1L2A, CSRP1,
RBM42, PCNX1, TRIM5, OR56A3, OR11H2, PLXNA1, ZNF510, EPX, ACTRT1, FBF1, IGSF8, RBSN, SIDT2, AKAP12, RBPJ, TAF8, CCND3, TSPAN10, GZMM, TUBB3, AKT1S1, SKP1, UTP25, ST8SIA4, ZMYND12,
PPCS, SULT1A4, AKR1C1, LYZL4, RIMOC1, TENT5D, RAPGEF6, TXNDC8, NRCAM, GK5, POTEI, STK38L, OXCT2, HEATR5B, GPATCH11, SNRPA1, CILP2, SPTBN5, FSTL5, SBDS, DUSP16, COL20A1, PRSS54, GINS3, GDNF,
TEX29, POGLUT1, ZNF830, PTAR1, DCDC2B, EREG, ZFAND4, MANBA, SLC38A11, TBL1XR1, TBC1D3G, DUT-AS1, GIMAP5, MLLT11, TMC7, UHRF1, ARRDC5, SLC38A3, PNKP, ABLIM3, SLC25A21, ELP4, GALR3, SNRPC, OGT,
GALP, RND1, HKDC1, TRIM6-TRIM34, LCE3C, FLCN, GZMB, TJP3, NFILZ, XAGE5, DPP4, IFT54, FBXO3, AIG1, ZNF506, CUTA, TGIF1, PITPNM1, RAP2A, SMIM23, SIDT1, HEBP2, NDUFA6, NIF3L1, PPT1,
INSL6, PTCD1, ATP5MF, ATP5MF-PTCD1, ZNF581, ZNF580, ANAPC11, ATAD1, TYRO3, USP17L8, SYS1, TSR3, GNPTG, BNIP3L, ZSCAN2, MAGEB2, SSU72, ATP2A1, TPR, GLMN, PPP6R3, DERL1, CSRP2, GALNTL5, COX6B1,
MPV17, CHD1L, SPATA31D4, SPATA31D3, SLC25A23, NOL8, RPH3A, WDR90, TSPYL6, LCMT1, KRTAP6-2, FRS2, UBXN10, PNLIPRP3, NAPEPLD, TEX50, SRRD, HPS4, AHRR, KANSL3, FER1L5, BRWD1, LEMD3, GSTO2, PCMTD2,
TIMM10B, ARFIP2, MFAP3L, BTNL2, OLAH, OR10G2, LGI2, PGAP1, H2BC4, KRTAP20-3, TCHHL1, NOP2, RHOJ, KLC3, SEPTIN4, ATIC, PCDHGC5, UNC5A, VPS26C, ANK2, XAGE1A, GPR160, IFITM2, SAR1B, SLC17A3,
TTK, FAM186A, VAC14, SPATA2, SSTR3, SEC14L2, SPI1, SLC46A2, NFKBIZ, PDE4D, TAS2R41, GPAM, CCR3, SLC35C1, EEF1AKMT3, GDF15, TRIM13, METTL15, NAGPA, NOXO1, CASS4, ZC3H7A, ZNF675, ASB2, SRP19,
KRTAP6-1, KRTAP10-11, AMMECR1, GNG5B, QRSL1, RTN4IP1, GNB5, SLK, RLIG1, ACSM6, HSBP1L1, TEX36, OR2M7, LBP, SAXO4, ZNF226, AVEN, RAMP2, SLC71A2, C1QTNF5, ILF3, KLK14, RBL2, WARS2, SLC35G4,
SLC23A1, MTHFD2L, OR11H1, PHF20, PDPR, DRAXIN, GPR137, TBC1D3I, ITGA2B, LHFPL7, MYOM1, PRAMEF20, COQ6, OR2T34, FAM163A, MLST8, TUBB4A, TBXA2R, CFHR4, IL10, ZC3HAV1, TKTL2, PDZD9, USP9Y, LIME1,
CCDC39, SACK1C, DEPTOR, NOM1, TINAG, HMBS, LMTK2, BATF2, PXDNL, HMOX2, PIP5K1B, CDCA5, ZFPL1, PEX7, DRC3, PADI2, STN1, ADIPOR2, FMC1-LUC7L2, DDO, CD300E, FASTKD4, ANKAR, DMBT1, AFF4,
TCF21, MLF2, OR10A4, HMGXB4, SERPINB7, SNORC, AADACL3, HDAC11, ASTL, POTEM, POTEH, ZNF33B, NKPD1, ADGRG1, TMEM263, HTR6, SMN2, SMN1, PFKM, LIX1, PLBD2, ATP6V1B2, CYP4A11, PPFIBP1, NPM2,
HTRA4, BSND, CD58, BYSL, MED20, POTEF, POTEE, KRTAP23-1, ARHGEF11, KRT84, CSP2, ANP32D, SPDYE6, GPX4, DEDD, NPIPB11, NPIPB12, TSNARE1, ZNF747, EIF3E, EMC2, NUDT16, GOPC, LANCL3, CUBN,
SPZ1, SLFN14, SLC25A2, ST18, OR5AN1, RCN3, CEMP1, TAGLN3, MTNR1B, GKAP1, CAPZA2, CCDC200, ODF2L, BEX2, TNS4, SKAP1, TNR, OR8D4, FUT2, SERPINF1, TRPC1, ZBED8L, KIAA0232, PRMT3, LAMA4,
ZNF674, REG1A, ZNF273, SYDE1, AS3MT, SLC35B4, OR8K3, GOLGA8B, GAL3ST4, MDM4, LRIF1, POLR1A, BPIFB1, TADA1, FAM184B, HERC5, POLK, UNC119B, DLC1, MTSS1, H2AP, ITIH2, NDUFAF4, SLC12A5, HTR3D,
RFPL2, MSH2, PDCD1LG2, LSMEM1, FTSJ3, TLDC2, GABPB2, CDC42SE1, GIPC3, NR5A2, TMEM236, SASH1, FAM151B, LY6E, TPGS1, NANOS2, IAH1, ABRAXAS2, AMPD2, HGS, HOMER2, RAMAC, XPR1, LMX1A, PI16,
DCAF4, MAJIN, CD8A, CPLX2, DAND5, MCCC1, TLR3, LIMS1, FOXK2, SLC71A1, SSU72L2, SSU72L1, SSU72L4, PSMA8, TAF11L14, SERPINC1, IGF1, DEFB119, OR2L13, ZNF445, SELE, GTF2IRD1, BEND2, LDB2, EGFL6,
SLC43A3, POM121L12, GARNL3, FOLR2, CUL2, KCNU1, MMAA, SPDYE3, FHAD1, CDRT15L2, COX8C, EVPLL, C1RL, USP40, TUG1, MORC2, RNF148, PRPF18, ASPRV1, C1QTNF1, FBN2, CT45A10, USP15, KIR2DL4, GPD2,
SPRR5, PXMP2, RCHY1, TCEAL7, LTA, CD22, TLR4, PRAMEF11, CC2D1B, RETN, DMAP1, KRT1, KRTAP19-3, FAM90A1, TAF13, RPL39L, CNDP2, KLRC1, MARCHF2, USP17L7, PP2D1, RSPRY1, PSME3IP1, LRRC31, OR9H1,
NRBP1, GIMAP8, UBR1, RNF182, PPP2R1A, SBNO1, LRRC2, PLPP6, ITGA7, BLOC1S1, SULT1A1, SULT1A2, CYCS, YJU2, ZNF519, IGF2R, OR4M2B, TMPRSS5, GALNT18, MXI1, INTS15, UBIAD1, VSIG2, RPL22L1, UTS2,
NPIPB8, OR4D5, RPAIN, SGSM1, KCTD4, HSD17B4, RAB3GAP1, SCYGR10, PDE6B, GCC1, PHGDH, SYNDIG1L, CA5A, SPAG5, SPANXA1, RPL10L, CPNE6, PGM1, ZNF316, NPPC, ZBTB17, KCNJ6, GOLGA8S, GOLGA8F, DYM,
ROM1, PDHA1, PCYT1A, PCSK5, KRTDAP, NMRK2, ACTBL2, SPX, PDE6G, OR8H3, SMARCD1, FAM169A, TMEM67, SPDYE13, XRCC4, TMEM167A, GRID1, HPCA, SPRR1B, MTR, LRRK2, PDE6D, SCNN1G, BMP10, DIO2,
POGK, FAM174C, CUZD1, CLDN18, ZNF185, TMEM91, FICD, RIOK2, ZC3H7B, CPXM2, CFAP73, CLN5, PHYH, NOBOX, TSC2, SCFD2, EHF, ZNF257, ENG, OR52I2, KDM6A, ZNF596, PLEKHM2, NCF4, TDG,
UQCC6, TOR3A, SLC25A48, SPMIP10, NXNL1, PRRX2, HNRNPH2, GSTT4, DHX8, GREB1, MMACHC, MIA, SLC6A6, NIPAL2, DMRTC1B, ADAMTS13, OSBPL6, ZNF587B, ADRA2A, SHBG, RBM26, SCPEP1, SOCS5, ACSM1, DEDD2,
HLA-DQB2, ZNF101, TAMALIN, S100Z, CD86, PEX39, LAMP1, SERPINA9, SYNM, RYR1, ZNF69, ARGFX, LY6G6F, NDFIP1, DGAT2, MPPE1, OR6M1, EFCAB13, FANCL, AGTR1, OR5B17, FRMD4A, ASB18, CDYL, CDH18,
FCRL4, PCDHA4, SIGLEC16, MRPS31, ACTG1, OR2A4, LGALS14, ENPP6, CARD16, KLHDC7B, NTHL1, ARHGAP44, MUC21, KRTAP13-2, CFHR2, CFHR1, SQOR, C8B, KRTAP1-5, FDXACB1, ZNF395, CST8, TMPRSS2, EFEMP1, SSH1,
PLAC8L1, OR2J3, IGSF11, NAA15, KRT75, DEFB104B, S100A14, SLC16A7, OR2T5, ACTR6, COMMD4, LIPH, RNF133, CWC27, DDX60, BANP, ZCCHC9, ATP1A4, OR10G9, CASR, FUCA1, SEPTIN9, IL18BP, EDN3, APCS,
SLC38A7, METTL18, GPR31, NLRP3, CCT4, PACRG, CDHR5, CNPY1, TRIM42, GPHB5, SAA2, SPMIP1, TAC3, TDRD5, CLDN12, CAMK4, FRMPD4, GPER1, TXNRD1, PRSS58, OTOP2, SNX14, MOG, C1QB, KYAT1,
MTURN, UBE2H, IZUMO2, MYCBPAP, GOLGA2, TEAD1, ZNF547, NCBP1, TSTD2, SRRM5, MED29, PAF1, BRAF, IRGQ, MAP3K13, FBXO34, RFC3, TRA2B, EDC3, ZFY, XRN2, CREB3L2, KDELR2, HCFC1

Link: https://ncbi.nlm.nih.gov/gene/1390
